GOBP_POSITIVE_REGULATION_OF_NATURAL_KILLER_CELL_CYTOKINE_PRODUCTION
Mus musculus, MSigDB 2026.2.Mm, GO biological process

positive regulation of natural killer cell cytokine production

Exact source: GO:0002729

Members (6):
- Cd160 (CD160 antigen)
- Cd226 (CD226 antigen)
- Clnk (cytokine-dependent hematopoietic cell linker)
- Gimap3 (GTPase, IMAP family member 3)
- Gimap5 (GTPase, IMAP family member 5)
- Il21 (interleukin 21)
